# positive regulation of T cell cytokine production (GO:0002726)

Organism: Mus musculus
Source: miEAA, GO Annotations indirect mature

microRNAs (52):
mmu-miR-466n-5p, mmu-miR-146a-3p, mmu-miR-466i-3p, mmu-miR-3082-5p, mmu-miR-329-3p, mmu-miR-143-3p, mmu-miR-410-3p, mmu-miR-466c-5p, mmu-miR-511-3p, mmu-miR-136-5p, mmu-miR-122-5p, mmu-miR-466b-5p, mmu-miR-466i-5p, mmu-miR-706, mmu-miR-466k, mmu-miR-669m-5p, mmu-miR-344d-3p, mmu-miR-149-5p, mmu-miR-362-3p, mmu-miR-369-3p, mmu-miR-466m-5p, mmu-miR-466f, mmu-miR-3064-5p, mmu-miR-34b-5p, mmu-miR-216a-5p,
mmu-miR-669f-3p, mmu-miR-326-3p, mmu-miR-1904, mmu-miR-216b-5p, mmu-miR-544-3p, mmu-miR-188-3p, mmu-miR-876-5p, mmu-miR-466o-5p, mmu-miR-125a-5p, mmu-miR-146a-5p, mmu-miR-3085-3p, mmu-miR-124-3p, mmu-miR-144-3p, mmu-miR-673-5p, mmu-miR-340-5p, mmu-miR-330-5p, mmu-miR-466f-5p, mmu-miR-1306-5p, mmu-miR-181a-5p, mmu-miR-5101, mmu-miR-466h-5p, mmu-miR-466d-5p, mmu-miR-568, mmu-miR-466j, mmu-miR-374b-5p,
mmu-miR-344e-3p, mmu-miR-466l-5p
